microRNA set: LBHD1
Species: Homo sapiens
Database: miEAA, NPInter mature

microRNAs (1):
- hsa-miR-652-3p
